Phenotype: ganglion mother cell GMC4-2b
Species: Drosophila melanogaster
Database: FlyBase phenotype annotations (phenotypic class, or the anatomical structure affected)
Description: Second born ganglion mother cell of neuroblast NB4-2.
Identifier: FBbt:00001439
Parent terms: is a ganglion mother cell; is a ectodermal derivative

Genes whose perturbation gives this phenotype (1):
- klu (klumpfuss): klu<10052> PMID:9192868
